Leiomyosarcoma
Homo sapiens, Harmonizome dataset DisGeNET Gene-Disease Associations

A sarcoma containing large spindle cells of smooth muscle. Although it rarely occurs in soft tissue, it is common in the viscera. It is the most common soft tissue sarcoma of the gastrointestinal tract and uterus. The median age of patients is 60 years. (From Dorland, 27th ed; Holland et al., Cancer Medicine, 3d ed, p1865). A malignant smooth muscle cancer that can arise almost anywhere in the body, but is most common in the uterus, abdomen, or pelvis.|An uncommon, aggressive malignant smooth muscle neoplasm, usually occurring in post-menopausal women. It is characterized by a proliferation of neoplastic spindle cells. Morphologic variants include epithelioid, granular cell, inflammatory and myxoid leimyosarcomas. (Experimental Factor Ontology, EFO_0000564)

Link: https://www.disgenet.org/browser/0/1/0/C0023269
Set type: disease
Association: gene-disease associations curated from genetic association studies
Measurement: genetic association by data aggregation from genome-wide association and other genetic association studies

Genes (199):
ABCB1, ACSL4, ACTB, ACVRL1, AGTR1, AGTR2, AKT1, ALK, AMHR2, ANO1, APEX1, ARL4C, ATM, AXL, AZIN2, BCL2, BCL6, BCOR, BGN, BRCA1, CALD1, CCDC6, CCK, CD163, CD274,
CD34, CD68, CDH1, CDH2, CDK4, CDK8, CDKN2A, CDO1, CETN1, CHAMP1, CHEK2, CHGA, COIL, COL1A1, CR2, CSF1, CSF3, CTNNB1, CXCL8, DAP, DCC, DDIT3, DES, DFFA, DFFB,
DHCR24, DLEC1, DMD, DPEP1, E2F1, EDIL3, EGF, EGFR, ELN, EPHB2, ERCC5, ESR1, EWSR1, F3, FASN, FBLIM1, FCGR3A, FCGR3B, FERMT2, FERMT3, FGF2, FH, FOLH1, FUS, GADD45B,
GADL1, GAS6, GGT1, GGTLC3, GLI1, GRN, HDAC9, HHAT, HIF1A, HMGA1, HMGA2, HMMR, HSP90AA1, IFITM1, IGF1, IGF2, IL1R1, INSRR, IRS2, ITGA7, JAK1, KIT, KLF4, KRAS, LATS1,
LEF1, LGALS3, LMOD1, MAPK1, MBD1, MDM2, MED12, MEF2A, MEF2D, MET, MMP2, MOV10L1, MRC1, MVP, MYC, MYLK, MYLK2, MYLK3, MYOCD, NACC1, NDC80, NKX2-5, NME1, NPAS2, NTRK1,
OBSCN, PARP1, PCP4, PDCD4, PDGFB, PDGFRA, PDGFRB, PECAM1, PEG10, PGR, PIK3CA, PIK3CB, PIK3CD, PIK3CG, PLAG1, PLAU, PNPLA2, PPP1R12A, PRUNE1, PRUNE2, PTEN, PTGS2, RASSF1, RB1, RCBTB1,
RFTN1, RICTOR, ROR2, RRAS2, RTL1, SCN1A, SERPINE1, SETMAR, SLC25A11, SLC29A1, SLC33A1, SLPI, SMARCAD1, SMARCB1, SMUG1, SNAI2, SOCS3, SP3, SRC, SRF, SSX2, SSX2B, STAT3, TBC1D9, TERT,
TNS1, TOP2A, TOPBP1, TP53, TP53BP1, TP63, TP73, TPX2, TRIM63, TSPAN31, TYRO3, UBASH3A, USP18, VCAN, VDR, VEGFA, VIM, VIPR2, WDR20, WDR48, ZEB1, ZEB2, ZNF250, ZNF281
